Cogwheel Rigidity
Homo sapiens, DisGeNET, all sources

UMLS: C0151564
Class: Sign or Symptom

Score 0.3 or more (5):
- CYP2D6 (cytochrome P450 family 2 subfamily D member 6 (gene/pseudogene))
- GCH1 (GTP cyclohydrolase 1)
- NPY (neuropeptide Y)
- NTS (neurotensin)
- PDE8B (phosphodiesterase 8B)

Score 0.1 to 0.3 (18):
ADAR, SLC25A4, CP, DAB1, GBA1, KCNA4, KCND3, MME, MT-ATP6, POLG, TK2, ATP6AP2, POLG2, NUP62, RRM2B, TWNK, RAB39B, TMEM240

Score below 0.1, mostly text-mined (1):
PRKN
